Organism: Homo sapiens
Source: ChEA3 tissue library, breast
Content: genes co-expressed with the factor in samples of this tissue

Co-expressed genes (300):
ALG11, WDPCP, KLRD1, SLFN12L, CDKL5, ASB3, GSG1, PCDHA4, ZNF562, PARP15, ZNF519, TMEM212, RP11-455G16.1, CCDC125, RPS6KA5, ACOT11, TCAF2, CCDC30, ATXN3, ANKRD36BP2, MCF2L2, MTO1, STK33, C4orf36, ZNF493,
ZNF670-ZNF695, CYB5R4, TOGARAM2, COL28A1, ZNF445, ZNF506, DNAL1, CFAP69, ORC4, APOL4, FAM241A, ATP10B, ATP9B, AP4S1, ZKSCAN3, MTRFR, CSPG4P12, INTU, PPIP5K2, AL023806.1, ZNF471, TCTN1, KPNA5, CCDC122, SULT1B1,
PACRGL, RP11-153M7.3, BLOC1S6, CA5A, RP5-1000K24.2, AC004813.1, ZNF793, MYLK3, WTIP, CACNB4, ASTN2, FGF13, ODF2L, ZNF383, L2HGDH, CHRNA7, AC017081.1, AC017081.3, AL136097.1, POLR1HASP, SCAI, FRK, EPPIN, AC109486.1, CYB5R5,
ERVW-1, HTN1, TMEM182, ZC3H11D, CYP3A5, GADL1, NEDD4, CCDC144A, CHST12, KIR3DX1, OPHN1, MORC4, KIAA1328, EYS, RP11-749H20.3, XKR9, HERC2P8, DPY19L2P2, NOPCHAP1, ADAM32, HERC2P5, HELB, CRYBB2P1, HHLA1, CAPS2,
FSIP2, GYG2P1, CCDC90B, RP11-111M22.2, SHISA9, RPAP2, PPP5D1P, RP11-10O17.1, ZNF850, MIPOL1, GLIPR1L2, HINFP, RP11-74M13.4, GALR1, CLN5, ACBD7, PGM5P2, TPM3P9, PLEKHA5, MAB21L3, OLA1P3, C4BPB, TPH2, AF111168.1, FAM228B,
UNC80, RASEF, ABCC9, OR7E94P, CTCFL, AC073333.1, ZNF891, C2orf92, HTN3, ZNF154, CFAP221, GNRHR2, AKR1B15, GTF2IRD2, ZNF429, IGFL4, ZSCAN30, THAP6, SLC35E3, TMEM67, CYSLTR1, LCLAT1, AC008072.1, AC009060.1, TRMT9B,
ZNF765, RP11-484L7.2, NPAP1, GABPB2, RILPL2, MGAT4C, ZNF829, TBC1D32, CDH8, CCDC169, TMEM45A, TTC34, TEX35, ASPA, LRRTM4, USP33, FCRL5, HLA-L, SCN3B, ZNF549, EPB41L4A, KLHL33, ZNF674, DMAC2L, ZNF844,
RP11-308D16.2, POU5F2, AL023875.1, LDHAL6CP, INO80C, RP11-536C10.3, CECR7, LINC02898, MEIOC, RAD51D, SLC4A5, AL590235.1, PCSK5, PATE4, CA5B, RP11-169L17.3, FAM169BP, TIGD1, SCART1, KCNV1, ZNF773, CFAP92, REL, TFPI, REDIC1,
HLA-DQA1, C12orf76, ABRAXAS1, POU6F2, ZNF667, SHPRH, LRRC57, SLC25A16, TMC2, AC007326.1, CASP10, KATNAL2, XRCC2, TMEM236, LINC00680, SAG, ZNF611, ZNF200, AP002962.1, ZNF225, ZNF439, ADCY2, SPP2, KCNA7, MORN3,
NANOG, GRAMD4P3, CHST6, LRIG2, LPAL2, RP11-47I22.4, TVP23C, ZNF280D, DRAXIN, ACSF3, BCO2, RDH16, AC008810.1, AL135745.1, CABP1, SLC38A6, PAAF1, C5AR2, DDX25, MED9, MOSPD2, AC156455.2, PLCXD1, RP11-526A4.1, NPHP1,
EPS15P1, CFLAR, ZBTB25, FTO, CFAP54, PEAK1, FBXO15, KIAA2012, SNX29P2, ZNF8, SSBP2, DAPK2, ZNF780A, ROCK1P1, C2orf81, CTD-2311M21.2, ARL10, FBXO48, ONECUT3, FAM47E, UGGT2, EFCAB3, MPV17L, EFCAB6, FYB2,
DELEC1, MAPKAPK5, ZNF70, CECR2, REXO1L1P, ADAMTSL3, STK3, PKD1L2, FAM106A, SCAND2P, ZNF283, SLC6A20, IQCF3, ARHGAP22, FBXL2, ZNF385C, RP11-307A17.2, PUS7L, CMSS1, SLC26A8, PGBD2, EFHC1, ABHD12B, ZNF713, C12orf60

Transcription factor: ZNF440 (zinc finger protein 440)
